16367923-Table2
Homo sapiens, Harmonizome dataset GeneSigDB Published Gene Signatures

Study: PMID:16367923
Link: http://genesigdb.org/genesigdb/signaturedetail.jsp?signatureId=16367923-Table2
Set type: PubMedID
Association: gene-PubMedID associations by PubMedID of publication reporting gene signature
Measurement: association by data aggregation

Genes (67):
- ANXA5 (annexin A5)
- AREG (amphiregulin)
- BDNF (brain derived neurotrophic factor)
- BMP7 (bone morphogenetic protein 7)
- BNIP3 (BCL2 interacting protein 3)
- CAV1 (caveolin 1)
- CDH2 (cadherin 2)
- CDKN2A (cyclin dependent kinase inhibitor 2A)
- CDKN2D (cyclin dependent kinase inhibitor 2D)
- CHFR (checkpoint with forkhead and ring finger domains)
- CLDN3 (claudin 3)
- CST7 (cystatin F)
- CTSL (cathepsin L)
- EBI3 (Epstein-Barr virus induced 3)
- EEF1A2 (eukaryotic translation elongation factor 1 alpha 2)
- EPHX3 (epoxide hydrolase 3)
- F2R (coagulation factor II thrombin receptor)
- FADS1 (fatty acid desaturase 1)
- FCGBP (Fc gamma binding protein)
- FILIP1 (filamin A interacting protein 1)
- FSD1 (fibronectin type III and SPRY domain containing 1)
- FST (follistatin)
- FYN (FYN proto-oncogene, Src family tyrosine kinase)
- GREM1 (gremlin 1, DAN family BMP antagonist)
- ICAM2 (intercellular adhesion molecule 2)
- ID4 (inhibitor of DNA binding 4)
- IGFBP3 (insulin like growth factor binding protein 3)
- IGFBP7 (insulin like growth factor binding protein 7)
- IL6R (interleukin 6 receptor)
- IRS2 (insulin receptor substrate 2)
- KISS1 (KiSS-1 metastasis suppressor)
- KISS1R (KISS1 receptor)
- LRRK1 (leucine rich repeat kinase 1)
- MARK1 (microtubule affinity regulating kinase 1)
- MLF1 (myeloid leukemia factor 1)
- MSX1 (msh homeobox 1)
- MTSS1 (MTSS I-BAR domain containing 1)
- MX1 (MX dynamin like GTPase 1)
- NOS3 (nitric oxide synthase 3)
- NT5E (5'-nucleotidase ecto)
- PAX6 (paired box 6)
- PLAGL1 (PLAG1 like zinc finger 1)
- PLAU (plasminogen activator, urokinase)
- PLIN2 (perilipin 2)
- PPIC (peptidylprolyl isomerase C)
- PYCARD (PYD and CARD domain containing)
- RAB4B (RAB4B, member RAS oncogene family)
- RBP1 (retinol binding protein 1)
- RBP4 (retinol binding protein 4)
- RGS2 (regulator of G protein signaling 2)
- RORA (RAR related orphan receptor A)
- RUNX3 (RUNX family transcription factor 3)
- SCRN1 (secernin 1)
- SERPINB2 (serpin family B member 2)
- SERPINE1 (serpin family E member 1)
- SNAI1 (snail family transcriptional repressor 1)
- SPRR2B (small proline rich protein 2B)
- SPZ1 (spermatogenic leucine zipper 1)
- TBX3 (T-box transcription factor 3)
- TFAP2C (transcription factor AP-2 gamma)
- THBD (thrombomodulin)
- TIMP3 (TIMP metallopeptidase inhibitor 3)
- TNFSF9 (TNF superfamily member 9)
- ULBP2 (UL16 binding protein 2)
- WIF1 (Wnt inhibitory factor 1)
- ZNF177 (zinc finger protein 177)
- ZNF559 (zinc finger protein 559)
